# G protein-coupled receptor signaling pathway, coupled to cyclic nucleotide second messenger

Organism: Gallus gallus
Source: Gene Ontology annotations
Aspect: biological process
Evidence codes: IBA biological aspect of ancestor; IEA electronic annotation; IMP mutant phenotype; ISS sequence or structural similarity

A G protein-coupled receptor signaling pathway in which the signal is transmitted via the activation or inhibition of a nucleotide cyclase activity and a subsequent change in the concentration of a cyclic nucleotide.

Genes annotated directly (4):
- HTR1E (5-hydroxytryptamine receptor 1E): involved in, IMP PMID:34207786; IBA
- ANXA1 (annexin A1): involved in, IEA; ISS
- HTR1F (5-hydroxytryptamine receptor 1F): involved in, IMP PMID:34207786; IBA
- VIPR1 (vasoactive intestinal peptide receptor 1): involved in, IEA

Genes annotated directly: involved in, IBA (14):
LOC422929, CHRM5, HRH3, LOC427545, DRD4, HTR4, CHRM4, HTR1D, HRH4, CHRM2, HTR5A, HTR6, LOC428525, HRH1

Further genes annotated to more specific terms (1):
- AGTR2 (angiotensin II receptor type 2)

Identifier: GO:0007187
Synonyms: G protein signaling, coupled to cyclic nucleotide second messenger; G protein signalling, coupled to cyclic nucleotide second messenger; G-protein coupled receptor signaling pathway, coupled to cyclic nucleotide second messenger; G-protein signaling, coupled to cyclic nucleotide second messenger; G-protein signalling, coupled to cyclic nucleotide second messenger; GPCR signaling pathway via cyclic nucleotide second messenger
Parent terms: is a G protein-coupled receptor signaling pathway
Child terms with annotated genes: G protein-coupled receptor signaling pathway coupled to cGMP nucleotide second messenger (1)
